Organism: Homo sapiens
Source: Gene Ontology annotations
Aspect: biological process
Evidence codes: IDA direct assay

Genes annotated directly (1):
- VPS4B (vacuolar protein sorting 4 homolog B): involved in, IDA (has input CHMP2A; has input CHMP3) PMID:18687924

Further genes annotated to more specific terms (29):
- STMN2 (stathmin 2)
- DSTN (destrin, actin depolymerizing factor)
- MICAL3 (microtubule associated monooxygenase, calponin and LIM domain containing 3)
- TWF2 (twinfilin actin binding protein 2)
- STMN3 (stathmin 3)
- CKAP5 (cytoskeleton associated protein 5)
- STMN1 (stathmin 1)
- KIF2B (kinesin family member 2B)
- TWF1 (twinfilin actin binding protein 1)
- CCSAP (centriole, cilia and spindle associated protein)
- PPP1R9B (protein phosphatase 1 regulatory subunit 9B)
- WDR1 (WD repeat domain 1)
- KIF18B (kinesin family member 18B)
- KIF19 (kinesin family member 19)
- KIF2A (kinesin family member 2A)
- KIF2C (kinesin family member 2C)
- CFL2 (cofilin 2)
- KATNB1 (katanin regulatory subunit B1)
- KIF24 (kinesin family member 24)
- NCKAP5 (NCK associated protein 5)
- GSN (gelsolin)
- MICAL2 (microtubule associated monooxygenase, calponin and LIM domain containing 2)
- STMN4 (stathmin 4)
- NCKAP5L (NCK associated protein 5 like)
- CFL1 (cofilin 1)
- MICAL1 (microtubule associated monooxygenase, calponin and LIM domain containing 1)
- VIL1 (villin 1)
- STMND1 (stathmin domain containing 1)
- KIF18A (kinesin family member 18A)

GO term: protein depolymerization
The process in which protein polymers, compounds composed of a large number of component monomers, are broken down. Depolymerization occurs by the successive removal of monomers from an existing poly- or oligomeric protein.
Identifier: GO:0051261
Synonyms: protein polymer breakdown; protein polymer catabolic process; protein polymer catabolism; protein polymer degradation
Parent terms: is a protein-containing complex disassembly
Child terms with annotated genes: microtubule depolymerization (17); actin filament depolymerization (12)
